Organism: Homo sapiens
Source: UniBind robust binding sites (part 2 of 3)
Method: ChIP-seq peaks with a well-placed motif match, within 1000 bases of a transcription start site; from most of the collection's experiments

Genes with a site, most supported first, continued:
NAF1, MSMO1, NEK1, ENSG00000198948, FBXO8, CEP44, AGA, UFSP2, CFAP96, TTC23L, TTC23L-AS1, ENSG00000286048, GZMK, SETD9, AC008937.1, GPBP1, ENSG00000289152, PPWD1, CENPK, PIK3R1, ENSG00000248884, KGD4, MCCC2, FCHO2, ENSG00000272081,
ANKRA2, UTP15, NSA2, GFM2, POC5, AP3B1, JMY, ZCCHC9, CKMT2-AS1, SSBP2, ATG10, ARRDC3, NR2F1, MIR2277, ENSG00000287180, ELL2, AC104123.1, LNPEP, AC009126.1, RGMB, RGMB-AS1, CHD1, LOC100289230, STARD4, STARD4-AS1,
ENSG00000224032, SNORA13, APC, TRIM36, FEM1C, CSNK1G3, ENSG00000288766, RAPGEF6, RAD50, GDF9, UQCRQ, SKP1, PPP2CA, MIR3661, ENSG00000270177, ENSG00000272772, SMAD5, ENSG00000274934, ENSG00000275646, ENSG00000277524, CDC23, CDC25C, EGR1, ENSG00000289267, ANKHD1-DT,
ANKHD1, ANKHD1-EIF4EBP3, EIF4EBP3, IK, NDUFA2, MIR3655, PCDHA8, LARS1, GRPEL2, ENSG00000285736, CSNK1A1, RPS14, GPX3, THG1L, SPDL1, STK10, STC2, NOP16, HIGD2A, CLTB, TMED9, CANX, HMGB3P22, MAML1, LINC01962,
TRIM52, ENSG00000248275, WRNIP1, TUBB2A, PSMG4, RPP40, LYRM4-AS1, AL445430.2, LOC101928253, JARID2, JARID2-AS1, MYLIP, NUP153, ENSG00000272269, KDM1B, H3C1, H4C1, H3C2, H2BC4, ENSG00000291336, ENSG00000216331, H2BC8, H2AC8, H2BC11, H3C10,
POLR1H, POLR1HASP, ENSG00000278773, LINC02569, ATAT1, MDC1, TUBB, HCP5, ENSG00000233902, VWA7, NEU1, SKIC2, NELFE, FKBPL, GPSM3, ENSG00000196301, HLA-DQA1, TAP2, ENSG00000250264, HCG25, ENSG00000289975, DAXX, ANKS1A, ZNF76, PPARD,
TEAD3, BRPF3, ENSG00000246982, PPIL1, CCDC167, BTBD9, NFYA, CCND3, TAF8, CNPY3, ENSG00000287825, CUL7, MRPL2, KLC4, SRF, TJAP1, HSP90AB1, CYP39A1, SLC25A27, CD2AP, ENSG00000270761, MCM3, ENSG00000216775, LOC730101, ELOVL5,
GCLC, LMBRD1, EEF1A1, CDC50A, TMEM30A-DT, IRAK1BP1, LCA5, AL391840.3, LOC100132659, DOP1A, SNX14, SYNCRIP, ENSG00000271793, SNHG5, PNRC1-DT, PM20D2, PM20D2-AS1, UBE2J1, MDN1, EPHA7, ENSG00000289081, BEND3, SNX3, ENSG00000286562, CDK19,
MARCKS, KPNA5, HSF2, ARHGAP18, MED23, ENPP3, BCLAF1, LOC124901408, IFNGR1, CCDC28A, CCDC28A-AS1, CITED2, HIVEP2, ENSG00000232618, RNA5SP221, SASH1, LRP11, RAET1E-AS1, RAET1G, SCAF8, TFB1M, SOD2, MPC1, ENSG00000261420, FAM120B,
SUN1, CHLSN, INTS1, IQCE, RADIL, ACTB, FSCN1, AIMP2, PMS2, USP42, ARL4A, ENSG00000290106, SNX10-AS1, SKAP2, CPVL, CHN2, AC004593.2, FKBP14, ZNRF2, LSM5, FKBP9, YAE1-DT, YAE1, MPLKIP, SUGCT,
UBE2D4, DDX56, H2AZ2, H2AZ2-DT, SNHG15, FASTKD4, ZNF713, ENSG00000249773, CCT6A, PSPH, ZNF736, ZNF273, ENSG00000289108, CCT6P1, LINC03006, CCT6A2P, LINC00174, LINC03011, ENSG00000289015, TYW1B, BUD23, DNAJC30, ADAM22, CYP51A1, CYP51A1-AS1,
GATAD1, TMBIM7P, LMTK2, PDAP1, BUD31, ZNF789, MCM7, AP4M1, PMS2P1, ENSG00000272752, ENSG00000290682, MOSPD3, ALKBH4, LRWD1, FBXL13, ARMC10, CDHR3, TES, ENSG00000279086, ENSG00000004866, ST7-OT4, ST7-AS1, ENSG00000273571, ENSG00000273596, ENSG00000288635,
POT1, ENSG00000224897, TSPAN33, UBE2H, ENSG00000244036, AKR1B1, ZC3HAV1, FMC1, FMC1-LUC7L2, LUC7L2, AC083880.1, KLRG2, KDM7A, SLC37A3, NDUFB2, NDUFB2-AS1, BRAF, TCAF1, KRABD3, RHEB, GALNT11, DYNC2I1, GATA4, TUSC3, BIN3,
RHOBTB2, KCTD9, CDCA2, RNU6-1276P, ESCO2, SARAF, AC044849.1, AC124067.4, ADAM9, TM2D2, ZMAT4, GINS4, AP3M2, AC103724.3, VDAC3, SPIDR, MTFR1, PEX2, ENSG00000288756, RIPK2, PARAIL, NBN, TMEM67, CCNE2, CFAP418,
CFAP418-AS1, UQCRB, UQCRB-AS1, MTERF3, PTDSS1, LAPTM4B, RPL30, ENSG00000288752, ENSG00000253395, ZNF706, NCALD, RRM2B, ENSG00000246263, UBR5, KLF10, LOC101927245, AZIN1, ENSG00000253320, NUDCD1, ENY2, EBAG9, EBAG9UORF, ZHX1, RNF139, RNF139-DT,
TRIB1, LRATD2, ENSG00000253438, EFR3A, DNAAF11, PHF20L1, MAFA, PYCR3, ZNF623, SHARPIN, MAF1, RECQL4, LRRC14, ARHGAP39, CDC37L1, CDC37L1-DT, BRD10, MIR4665, HAUS6, NFX1, UBE2R2, UBE2R2-AS1, DNAI1, FAM219A, PIGO,
PIGO-AS1, AL133410.1, KLF9, CEP78, ENSG00000289440, PSAT1, KIF27, AL161447.2, AL353752.2, CTSL, CDK20, SECISBP2, IPPK, NINJ1, PTPDC1, AL133477.3, HABP4, FSD1L, RAD23B, PALM2AKAP2, DNAJC25, DNAJC25-GNG10, LRRC37A5P, HSDL2, WDR31,
POLE3, C9orf43, RGS3, ENSG00000227482, PDCL, HSPA5, HSPA5-DT, ENSG00000229582, ZNF79, PIP5KL1, AL360268.1, DYNC2I2, PKN3, ENSG00000223478, LRRC8A, KYAT1, DOLPP1, AL592211.2, IER5L, ASB6, SETX, GTF3C5, LOC105376306, VAV2, UBAC1,
EDF1, SAPCD2, MAN1B1, MAN1B1-DT, SSNA1, ANAPC2, TUBB4B, ZMYND19, ARRDC1, ENSG00000283411, PLCXD1, PNPLA4, ENSG00000285679, TBL1X, MSL3, GEMIN8, CLTRN, ENSG00000285602, CA5BP1, SCML1, ACOT9, ATP6AP2, MED14, ENSG00000234636, USP9X,
DDX3X, CDK16, ARAF, ENSG00000289890, ZNF182, SPACA5, HDAC6, PPP1R3F, CENPI, PRPS1, SLC25A14, ENOX2, PHF6, EOLA2, EOLA2-DT, PNMA5, IDH3G, SSR4, SLC10A3, LOC100288175, ENSG00000217801, AL645608.8, RNF223, C1orf159, ACAP3,
PUSL1, AL139287.1, INTS11, CPTP, MRPL20, ATAD3C, CDK11B, FO704657.1, CDK11A, ENSG00000227775, GNB1-DT, SKI, PEX10, TNFRSF14, ENSG00000238164, ENSG00000227589, LRRC47, CEP104, DFFB, RNF207, ENSG00000226944, GPR153, ESPN, ZBTB48, PHF13,
DNAJC11, VAMP3, PARK7, H6PD, TMEM201, CTNNBIP1, KIF1B, RNU6-37P, CENPS, CENPS-CORT, AL139424.1, RNU5E-1, AL021155.5, LINC02766, DHRS3, AC254633.1, ENSG00000288927, EFHD2, LOC124903852, CASP9, SPEN, SPEN-AS1, EPHA2, ENSG00000227959, ENSG00000186301,
CROCCP2, BX284668.6, ENSG00000290122, IFFO2, SLC66A1, AKR7A2, LOC124903871, MUL1, LINC00339, LINC01635, ENSG00000289694, CDC42, ENSG00000285752, ZBTB40, TEX46, RPL11, ELOA, PITHD1, ELOA-AS1, HMGCL, FUCA1, PNRC2, GRHL3, NIPAL3, ENSG00000284657,
MAN1C1, PAFAH2, PDIK1L, SH3BGRL3, RPS6KA1, PIGV, SFN, NR0B2, TENT5B, WDTC1, ENSG00000224311, MAP3K6, IFI6, EYA3, ATP5IF1, ENSG00000290123, MED18, PHACTR4, RCC1, TAF12, ENSG00000229388, SRSF4, MATN1-AS1, PTP4A2, LOC128031832,
KHDRBS1, TMEM39B, AL445248.1, IQCC, ENSG00000224066, EIF3I, TMEM234, ENSG00000254553, ZBTB8B, AK2, AZIN2, ZNF362, ZSCAN20, ZMYM6, ZMYM1, ENSG00000271741, AGO3, AL139286.2, ADPRS, MNMIP1, STK40, LSM10, OSCP1, MRPS15, ZC3H12A,
LITATS1, MEAF6, AIRIM, CDCA8, YRDC, C1orf122, MTF1, MYCBP, NDUFS5, HPCAL4, ZMPSTE24, ENSG00000259943, SMAP2, CITED4, CTPS1, ENSG00000204060, FOXJ3, P3H1, C1orf50, ENSG00000283580, CFAP144, TMEM125, AL139289.3, IPO13, ENSG00000288573,
ATP6V0B, ENSG00000285649, RNU5F-1, RNU5D-1, BTBD19, PTCH2, ENSG00000226499, TESK2, ENSG00000288208, MMACHC, CCDC163, LRRC41, UQCRH, FAAH, EFCAB14, LINC00853, ENSG00000225506, SPATA6, CDKN2C, FAF1, RNF11, OSBPL9, ZFYVE9, CC2D1B, AL513218.2,
ORC1, PRPF38A, COA7, CZIB, CZIB-DT, MRPL37, CYB5R5, SSBP3, TTC4, USP24, MYSM1, JUN, ENSG00000290013, HOOK1, PGM1, ROR1, LEPR, LEPROT, DNAI4, MIER1, ENSG00000289394, SLC35D1, SERBP1, GADD45A, LRRC40,
SRSF11, ZRANB2, ZRANB2-DT, NEGR1, AL513166.1, CRYZ, TYW3, ACADM, ENSG00000230863, ZZZ3, ADGRL4, PRKACB, ENSG00000280099, SYDE2, CCN1, GTF2B, LRRC8B, AL596214.1, LRRC8D, ENSG00000272931, ZNF326, ENSG00000228175, BTBD8, BCAR3, DNTTIP2,
GCLM, SLC44A3-AS1, ENSG00000235501, RWDD3, RWDD3-DT, DPYD, SLC35A3, AC118553.1, ENSG00000283761, DBT, ENSG00000230287, SLC30A7, PRMT6, VAV3, SLC25A24, AL359258.2, ENSG00000280186, PRPF38B, ENSG00000290126, TAF13, TMEM167B, TMEM167B-DT, SORT1, ATXN7L2, CYB561D1,
LAMTOR5, LAMTOR5-AS1, ST7L, CAPZA1, RHOC, HIPK1, SYT6, DENND2C, ENSG00000274468, TTF2, CD101-AS1, TRIM45, PDZK1, POLR3C, RNF115, PRKAB2, ENSG00000180867, AC242426.2, CHD1L, LOC128071544, RNVU1-22, MRPS21, PRPF3, MCL1, LOC107985203,
SETDB1, ANXA9, C1orf56, MLLT11, GABPB2, VPS72, PIP5K1A, PI4KB, AL391069.3, AL391069.1, SNX27, S100A16, GATAD2B, LOC101928059, DENND4B, ENSG00000289935, AL358472.4, JTB, JTB-DT, RPS27, ADAR, SHC1, CKS1B, ENSG00000289103, ADAM15,
TRIM46, THBS3, MTX1, ENTREP3, FDPS, KHDC4, ARHGEF2, ARHGEF2-AS1, PMF1, PMF1-BGLAP, TSACC, CCT3, RHBG, METTL25B, ISG20L2, HDGF, ETV3, DUSP23, CFAP45, MIR4259, ENSG00000287040, IGSF8, DCAF8, DCAF8-DT, COPA,
NCSTN, USF1, ENSG00000289121, KLHDC9, PPOX, ENSG00000290115, B4GALT3, NR1I3, RGS4, POGK, LINC00970, BLZF1, NME7, CCDC181, SLC19A2, Z99572.1, SCYL3, KIFAP3, GORAB, GORAB-AS1, PRRC2C, ANKRD45, ENSG00000285777, KLHL20, RABGAP1L,
COP1, RASAL2, RASAL2-AS1, RALGPS2, ENSG00000273062, TOR3A, TOR1AIP1, AL353708.3, XPR1, STX6, NPL, LAMC1, LAMC2, IVNS1ABP, ENSG00000273004, TPR, ODR4, KCNT2, ZBTB41, ENSG00000290127, ENSG00000229747, CAMSAP2, LAD1, AC119427.1, ENSG00000223396,
RABIF, ADIPOR1, BTG2, BTG2-DT, ATP2B4, PPP1R15B, ENSG00000288934, DSTYK, TMCC2, NUAK2, PM20D1, AL713965.1, DYRK3, DYRK3-AS1, ATF3, NSL1, TATDN3, GPATCH2, SPATA17, EPRS1, ENSG00000231529, MTARC1, ENSG00000286231, BROX, AIDA,
TP53BP2, ENSG00000288999, SEPTIN7P13, ENSG00000291068, H3-3A, ACBD3, LIN9, ENSG00000275406, STUM, COQ8A, GUK1, IBA57, TRIM11, AL139288.1, URB2, TAF5L, COG2, TTC13, ARV1, SPRTN, EXOC8, EGLN1, TSNAX, TSNAX-DT, TSNAX-DISC1,
ENSG00000287856, TARBP1, ENSG00000289057, IRF2BP2, LNCATV, TOMM20, ARID4B, GGPS1, B3GALNT2, ENSG00000227236, LYST, MTR, FH, OPN3, CHML, EXO1, ENSG00000288723, LINC01347, SDCCAG8, CEP170, COX20, BX323046.2, DRC8, ENSG00000272195, ZNF695,
ZNF669, ENSG00000286747, DIP2C-AS1, GTPBP4, AL359878.1, ADARB2, PITRM1, LINC02669, NET1, TASOR2, GDI2, AL596094.1, FBH1, ANKRD16, RBM17, PFKFB3, PFKFB3-AS1, GATA3, GATA3-AS1, MIR548AK, PHYH, SUV39H2, ENSG00000272853, MEIG1, HACD1,
ENSG00000240291, ENSG00000239539, MLLT10, SKIDA1, AL358780.1, ARHGAP21, PDSS1, SELENOOLP, ENSG00000279212, MASTL, YME1L1, ACBD5, LOC105376479, ZEB1, ZEB1-AS1, ENSG00000289412, ARHGAP12, EPC1, EPC1-AS1, ENSG00000233825, ITGB1, ITGB1-DT, CUL2, ZNF248, ENSG00000236514,
ZNF25, ZNF25-DT, ZNF33A, ENSG00000290535, SEPTIN7P9, LOC441666, ZNF33B, LOC105378268, RET, LINC02633, HNRNPF, SNORD3J, RASSF4, TMEM72-AS1, AL353801.3, DEPP1, MAPK8, PCDH15, ZWINT, LOC124902546, UBE2D1, TFAM, CCDC6, ADO, EGR2,
NRBF2, JMJD1C-AS1, HNRNPH3, PBLD, RUFY2, SLC25A16, VPS26A, HK1, SAR1A, PPA1, PSAP, ASCC1, ANAPC16, DNAJB12, MCU, P4HA1, DNAJC9, DNAJC9-AS1, ENSG00000288559, MRPS16, ENSG00000227540, PPP3CB, PPP3CB-AS1, SEC24C, LOC124902453,
AP3M1, SAMD8, ZNF503, ZNF503-AS2, AC010163.1, ZMIZ1-AS1, TMEM254, ENSG00000230091, PRXL2A, GHITM, CCSER2, AL844892.2, BMPR1A, AC067750.1, KLLN, MLDHR, ENSG00000237205, ANKRD22, IFIT2, LOC124902477, PANK1, PCGF5, IDE, EXOC6, CEP55,
RNU6-657P, SORBS1, ENTPD1-AS1, PIK3AP1, ARHGAP19, ARHGAP19-SLIT1, FRAT1, ANKRD2, MORN4, COX15, CUTC, ENSG00000285932, CWF19L1, OLMALINC, ENSG00000289301, MRPL43, TWNK, SFXN3, PDZD7, PPRC1, PITX3, FBXL15, ARL3, SFXN2, ENSG00000166272,
TAF5, CALHM1, ENSG00000289972, CFAP43, XPNPEP1, GPAM, HSPA12A, FAM204A, LINC00867, GRK5, BAG3, SEC23IP, AC025947.1, TACC2, FAM24B, C10orf88B, PSTK, IKZF5, ACADSB, BUB3, CHST15, FAM53B, EEF1AKMT2, ENSG00000258539, AL731577.2,
ENSG00000289280, BCCIP, UROS, GLRX3, LRRC27, STK32C, MTG1, SIGIRR, RNH1, LRRC56, RASSF7, LMNTD2-AS1, MIR210, MIR210HG, PHRF1, TALDO1, SLC25A22, TOLLIP, TOLLIP-DT, DUSP8, KRTAP5-AS1, CTSD, AC068580.1, ENSG00000250644, SLC67A1,
SLC67A1-AS, NAP1L4, ART5, STIM1, STIM1-AS1, AC090587.2, MIR4687, TRIM68, TRIM5, ENSG00000255390, ZNF214, NLRP14, PPFIBP2, SYT9-AS1, EIF3F, TRIM66, RPL27A, TMEM9B, ENSG00000254860, TMEM41B, IPO7, ADM, LYVE1, PARVA, BMAL1,
ENSG00000290083, BTBD10, PSMA1, ENSG00000256206, CYP2R1, PLEKHA7, ENSG00000290957, RPS13, RNU6-593P, PIK3C2A, NUCB2, TSG101, ENSG00000289499, E2F8, NAV2, ENSG00000270607, SVIP, AC006299.1, BDNF, ARL14EP, ARL14EP-DT, RCN1, EIF3M, HIPK3, TRIM44,
ALKBH3, ENSG00000246250, ACCS, ATG13, HARBI1, F2, CKAP5, LRP4-AS1, ARFGAP2, PACSIN3, NR1H3, ACP2, MTCH2, FNBP4, CNOT12, AP000781.1, TIMM10, ZDHHC5, MED19, TMX2, TMX2-CTNND1, CTNND1, PATL1, VPS37C, TKFC,
DDB1, TMEM216, LRRC10B, MIR4488, RPLP0P2, MYRF-AS1, FADS2, FADS1, MIR1908, MTA2, SNORA57, CSKMT, ENSG00000255432, C11orf98, ZBTB3, POLR2G, WDR74, MARK2, COX8A, ENSG00000256100, OTUB1, STIP1, ENSG00000289486, FKBP2, LOC114841035,
BAD, GPR137, CATSPERZ, EHD1, BATF2, ARL2, ARL2-SNX15, CDCA5, ZFPL1, MRPL49, FAU, TIGD3, ENSG00000289231, ENSG00000290057, ENSG00000279243, ZNRD2, ENSG00000260233, MAP3K11, RELA, RELA-DT, RNASEH2C, AP5B1, CCDC85B, DRAP1, C11orf68,
B4GAT1, B4GAT1-DT, NPAS4, PELI3, BBS1, RBM4B, RCE1, KDM2A, RAD9A, PITPNM1, TBX10, ALDH3B2, TCIRG1, ENSG00000289908, CHKA, ENSG00000255236, TPCN2, FADD, PPFIA1, ENSG00000289074, CLPB, ARHGEF17, RELT, ENSG00000256148, FAM168A,
PLEKHB1, RAB6A, AP002770.1, PAAF1, COA4, C2CD3, PPME1, LIPT2, LIPT2-AS1, ENSG00000255136, DGAT2, DGAT2-DT, THAP12, GVQW3, AP003680.1, CLNS1A, INTS4, GAB2, NARS2, CREBZF, CCDC83, ENSG00000279742, PICALM, EED, ENSG00000288809,
FZD4, FZD4-DT, CHORDC1, ENSG00000280367, PANX1, MRE11, ANKRD49, CWC15, KDM4D, YAP1, YAP1-DT, BIRC2, ENSG00000288833, ENSG00000256035, AP001486.2, DCUN1D5, AASDHPPT, KBTBD3, SLC35F2, RAB39A, POGLUT3, ZC3H12C, SIK2, CFAP68, FDXACB1,
ENSG00000258529, DIXDC1, PIH1D2, NKAPD1, TIMM8B, SDHD, ENSG00000255292, RBM7, C11orf71, ENSG00000255663, REXO2, CADM1, BUD13, BUD13-DT, APOA5, APOA1, UBE4A, KMT2A, IFT46, BCL9L, MIR4492, SLC37A4, H2AX, HINFP, ENSG00000288047,
TRIM29, MIR100HG, HSPA8, AP000926.2, MSANTD2, MSANTD2-AS1, EI24, STT3A, ENSG00000149557, CDON, FOXRED1, SRPRA, DCPS, TIRAP-AS1, ENSG00000254842, ACAD8, THYN1, SLC6A12, WNK1, RAD52, FBXL14, ADIPOR2, ENSG00000256902, FKBP4, FOXM1,
RHNO1, AC005865.2, ENSG00000291189, TIGAR, AC005906.2, PLEKHG6, GAPDH, IFFO1, USP5, C1S, AC018653.3, NECAP1, ENSG00000279865, M6PR, LINC00612, A2M-AS1, GABARAPL1, LRP6, MANSC1, DUSP16, GPR19, H4C16, H2AJ, ENSG00000289909, WBP11,
C12orf60, STRAP, EPS8, PLEKHA5, AEBP2, ETNK1, ETNK1-DT, BCAT1, ENSG00000255921, KRAS, STK38L, CCDC91, AC022364.1, FAR2-AS1, SINHCAF, FLJ13224, RESF1, ENSG00000255760, BICD1, BICD1-AS1, FGD4, DNM1L, CPNE8, TWF1, TMEM117,
ARID2, ENSG00000289229, SCAF11, ENSG00000289046, LOC124900322, SENP1, PFKM, CCNT1, CACNB3, WNT1, KMT2D, TROAP, MCRS1, PRPF40B, CERS5, ATF1, SLC11A2, LETMD1, NR4A1, ATG101, KRT8, EIF4B, TNS2-AS1, IGFBP6, SLC61A1,
HOXC5, NFE2, ENSG00000289854, DNAJC14, TMEM198B, PYM1, CDK2, PMEL, AC025162.1, NABP2, BAZ2A, PTGES3, RDH16, R3HDM2, R3HDM2-DT, GLI1, PIP4K2C, OS9, METTL1, EEF1AKMT3, ENSG00000257921, CTDSP2, LRIG3, LRIG3-DT, MON2,
MIRLET7I, LINC01465, MIRLET7IHG, AC048341.2, SRGAP1, KICS2, ENSG00000243024, XPOT, LEMD3, LOC124902953, LLPH, LLPH-DT, TMBIM4, ENSG00000228144, HELB, RAP1B, ENSG00000289173, MDM2, YEATS4, CCT2, MIR3913-1, MIR3913-2, RAB21, GLIPR1L1, AC121761.2,
NAP1L1, OSBPL8, ENSG00000257526, E2F7, PPP1R12A, PPP1R12A-AS1, TMTC2, SLC6A15, RLIG1, TMTC3, CEP290, ATP2B1, ATP2B1-AS1, AC009522.1, ENSG00000258290, BTG1, ENSG00000245904, MRPL42, PLXNC1-AS1, METAP2, LTA4H, CFAP54, ACTR6, ENSG00000257489, GOLGA2P5,
GAS2L3, ARL1, AC063948.1, GNPTAB, DRAM1, AC079907.1, NT5DC3, ENSG00000257327, HSP90B1, TTC41P, MIR3652, HCFC2, GLT8D2, NOPCHAP1, ALDH1L2, WASHC4, POLR3B, RFX4, RIC8B, ENSG00000257545, TMEM263, TMEM263-DT, PWP1, PRDM4, CORO1C,
ALKBH2, IFT81, GPN3, FAM216A, VPS29, RAD9B, ENSG00000278993, LINC01404, PHETA1, LINC02356, SH2B3, BRAP, ACAD10, ALDH2, TRAFD1, HECTD4, PTPN11, RASAL1, ENSG00000257407, RFC5, TAOK3, SUDS3, LOC124903031, PRKAB1, PRKAB1-AS1,
GCN1, PXN, RNU4-2, DYNLL1, NRAV, COQ5, ENSG00000279001, ANAPC5, MIR7107, KDM2B, ORAI1, TMEM120B, SETD1B, LINC01089, HPD, DIABLO, LOC128125816, ENSG00000280138, AC145423.3, TMED2, ENSG00000247373, DDX55, TCTN2, ATP6V0A2, CCDC92,
AC068790.6, UBC, MIR5188, RIMBP2, RAN, EP400, AC137590.2, LINC02361, PXMP2, POLE, ENSG00000256632, GOLGA3, CHFR, ENSG00000236617, ZNF26, ZNF84, ZNF84-DT, ZNF140, ZNF891, ZNF10, ENSG00000256825, ZMYM5, AL355001.2, IFT88, LOC105370103,
IL17D, AL161772.1, SAP18, LOC124900339, MIPEP, PCOTH, SPATA13, MTMR6, RNF6, AL138966.2, WASF3, GTF3A, POMP, ENSG00000289569, UBL3, KATNAL1, USPL1, FRY, AL138708.1, BRCA2, ZAR1L, N4BP2L1, ENSG00000226968, COG6, FOXO1,
SUGT1P3, NAA16, DGKH, CCDC122, LACC1, ENSG00000226519, SMIM2-AS1, NUFIP1, GPALPP1, GTF2F2, TPT1, ENSG00000170919, ZC3H13, CPB2-AS1, LCP1, LRRC63, SUCLA2-AS1, MED4, RCBTB2, AL157813.1, ENSG00000289900, MLNR, CAB39L, SETDB2, KPNA3,
AL136301.1, SPRYD7, ENSG00000176124, ENSG00000276089, DLEU2, AL137060.3, WDFY2, SUGT1, SUGT1-DT, ENSG00000288765, DIAPH3, PCDH9, UCHL3, ENSG00000261553, LMO7, CLN5, ENSG00000283208, FBXL3, MYCBP2-AS1, AC001226.1, TGDS, DZIP1, IPO5, BIVM, POGLUT2,
BIVM-ERCC5, LINC00460, ABHD13, LIG4, ING1, ARHGEF7, AL353704.1, MCF2L, ENSG00000235280, ENSG00000289354, AL356740.3, PCID2, CUL4A, CDC16, CHAMP1, CCNB1IP1, PARP2, AL355075.4, RPPH1, HNRNPC, SUPT16H, LOC107984643, CHD8, TOX4, RAB2B,
METTL3, TRAV20, ENSG00000259003, ENSG00000259054, MRPL52, AJUBA, C14orf93, ACIN1, C14orf119, HOMEZ, PPP1R3E, BCL2L2-PABPN1, THTPA, NRL, DCAF11, RNF31, PSME2, ENSG00000259529, REC8, RABGGTA, AL096870.6, AL096870.8, CIDEB, LTB4R2, SDR39U1,
ENSG00000258744, AP4S1, STRN3, HECTD1, ARHGAP5, ENSG00000258655, RNU6-7, AL161665.2, SPTSSA, SRP54, ENSG00000258704, NFKBIA, RALGAPA1, BRMS1L, AL162311.3, MBIP, AL132857.1, SLC25A21, SLC25A21-AS1, ENSG00000289903, FOXA1, TTC6, SEC23A, SEC23A-AS1, PNN,
PNN-AS1, FBXO33, LOC105370460, RPL36AL, MGAT2, DNAAF2, KLHDC2, ARF6, VCPKMT, PYGL, TRIM9, RTRAF, NID2, TXNDC16, GPR137C, GNPNAT1, GNPNAT1-DT, CNIH1, CGRRF1, SAMD4A, GCH1, AP5M1, EXOC5, ARID4A, PSMA3-AS1,
TIMM9, KIAA0586, JKAMP, L3HYPDH, CCDC175, TRMT5, SLC38A6, HIF1A, ENSG00000258777, ENSG00000186369, AL390816.2, ZBTB25, ZBTB1, FNTB, MAX, FUT8, ENSG00000276116, PLEK2, MIR5694, PLEKHH1, PIGH, VTI1B, AL391262.1, EXD2, SRSF5,
SLC8A3, TTC9, TTC9-DT, ENSG00000259115, MAP3K9, MAP3K9-DT, ZFYVE1, RBM25, ENSG00000133961, AC005280.1, DNAL1, PNMA1, ZNF410, ABCD4, FCF1, AREL1, DLST, ENSG00000259687, IRF2BPL, AC007686.3, LINC02288, AC007686.2, TMEM63C, SPTLC2, GTF2A1,
GTF2A1-AS1, GALC, EML5, FOXN3, NRDE2, LINC02321, TRIP11, CPSF2, NDUFB1, GOLGA5, UBR7, GON7, BTBD7, FAM181A, FAM181A-AS1, DDX24, IFI27L1, GSC, ENSG00000285205, DICER1, DICER1-AS1, ATG2B, GSKIP, PAPOLA, ENSG00000260806,
AL137786.2, VRK1, CCNK, SETD3, EVL, YY1, ENSG00000258982, ENSG00000289049, ENSG00000259088, HSP90AA1, CINP, TECPR2, AL132801.1, EXOC3L4, BAG5, COA8, ENSG00000256500, ZFYVE21, XRCC3, PPP1R13B, PPP1R13B-DT, ATP5MJ, KIF26A, ENSG00000258748, ENSG00000289840,
ZBTB42, CLBA1, PACS2, IGHVIII-26-1, NIPA2, AC127522.1, TJP1, AC022613.2, MTMR10, ENSG00000259720, EMC4, NOP10, NUTM1, LPCAT4, GOLGA8B, AQR, ZNF770, MEIS2, ENSG00000288808, SRP14, SRP14-DT, KNSTRN, GCHFR, DNAJC17, ZFYVE19,
CHAC1, OIP5-AS1, OIP5, NUSAP1, NDUFAF1, RPAP1, LOC105370791, MAPKBP1, PLA2G4B, VPS39, ENSG00000261002, TMEM87A, GANC, CDAN1, CCNDBP1, AC068724.1, LOC124903478, MAPDA, LCMT2, CTDSPL2, ENSG00000259595, EIF3J, EIF3J-DT, AFG2B, BLOC1S6,
ENSG00000260170, AC090527.3, LOC105370802, SLC27A2, TRPM7, LOC128092252, AP4E1, ENSG00000273674, DMXL2, TMOD3, MYO5C, ARPP19, AC018926.1, RFX7, TCF12, ENSG00000285253, TCF12-DT, ADAM10, ENSG00000286897, SLTM, CCNB2, FAM81A, ENSG00000259238, ICE2, RORA-AS1,
RORA, AC009560.1, VPS13C, ENSG00000259251, TLN2, TPM1, ENSG00000259498, RAB8B, USP3-AS1, PPIB, PIF1, PDCD7, DPP8, SNAPC5, MIR4512, SMAD3-AS1, FEM1B, ENSG00000260657, AC027088.2, THAP10, LRRC49, MYO9A, SENP8, PARP6, ENSG00000273025,
ARIH1, ENSG00000261423, ADPGK, ADPGK-AS1, NEO1, UBL7, UBL7-DT, EDC3, SCAMP2, FAM219B, COX5A, PRMT2IP, MAN2C1, ENSG00000260274, IMP3, AC105020.6, CIMAP1C, ETFA, MORF4L1, CTSH, MTHFS, AC015871.7, ST20-MTHFS, ENSG00000288604, FAH,
RNU6-380P, MEX3B, EFL1, SAXO2, ENSG00000259315, ENSG00000279758, SNHG21, C15orf40, ENSG00000260608, ENSG00000288850, BTBD1, MIR4515, ZNF592, ENSG00000285667, KLHL25, DET1, ENSG00000173867, FANCI, POLG, POLG-DT, MIR9-3HG, WDR93, PEX11A, AP3S2, SEMA4B,
GDPGP1, CIB1, ENSG00000284626, TTLL13, ENSG00000261147, NGRN, ENSG00000275674, UNC45A, HDDC3, RCCD1, ENSG00000258384, PRC1, AC106028.3, IGF1R, SYNM, ENSG00000259475, CHSY1, SNRPA1, SNRPA1-DT, NPRL3, LUC7L, FAM234A, CAPN15, ENSG00000277142, MIR3176,
WDR90, ENSG00000228201, RHOT2, STUB1, STUB1-DT, CIAO3, AL023882.1, BAIAP3, UNKL, NUBP2, SPSB3, MSRB1, RPS2, ENSG00000255198, ENSG00000255513, SNORA78, ZNF598, MLST8, E4F1, RNPS1, ENSG00000260778, ABCA3, ABCA17P, ATP6V0C, ENSG00000259784,
AMDHD2, KCTD5, ENSG00000279901, PRSS27, ELOB, AC092117.1, PRSS22, AC003965.2, FLYWCH1, PKMYT1, HCFC1R1, THOC6, IL32, ZNF200, ZNF174, ZSCAN32, ENSG00000263212, TRAP1, LINC01569, PAM16, VASN, NUDT16L1, ROGDI, METTL22, ENSG00000140650,
TMEM186, AC012178.1, ENSG00000261617, DEXI, SOCS1, MIR548H2, RMI2, LOC105371083, GSPT1, CPPED1, ERCC4, MRTFB, MIR193BHG, LINC02130, ABCC1, ENSG00000260430, SYT17, KNOP1, IQCK, GPRC5B, THUMPD1, REXO5, ANKS4B, LOC105371123, CRYM,
OTOA, MOSMO, AC092119.3, POLR3E, USP31, GGA2, NDUFAB1, PLK1, ARHGAP17, ENSG00000260714, ENSG00000262587, LCMT1P1, ZKSCAN2, ZKSCAN2-DT, KDM8, AC109449.1, SULT1A1, AC145285.3, AC133550.3, RABEP2, NFATC2IP, SPNS1, ENSG00000261067, QPRT, KIF22,
MAZ, AC009133.4, PRRT2, ENSG00000238045, ENSG00000280893, PAGR1, ENSG00000281348, CDIPT, CDIPTOSP, AC120114.2, TMEM219, HIRIP3, INO80E, TBX6, YPEL3, YPEL3-DT, ZNF747, ZNF747-DT, ENSG00000261459, ZNF689, ENSG00000289491, PRR14, RNF40, CFAP119, MIR762HG,
MIR4519, BCL7C, MIR762, AC135048.2, CTF1, FBXL19, FBXL19-AS1, SETD1A, AC135048.3, HSD3B7, BCKDK, AC135050.5, FUS, ARMC5, AC026471.1, RUSF1, RUSF1-DT, AC074050.2, CLUHP3, C2orf69P1, VPS35, ORC6, HDIP1, GPT2, DNAJA2,
DNAJA2-DT, NETO2, ENSG00000260281, PHKB, ITFG1, SIAH1, N4BP1, ENSG00000289119, ZNF423, CNEP1R1, HEATR3, ENSG00000259843, TENT4B, NKD1, ENSG00000260249, TOX3, CHD9, RBL2, AKTIP, RPGRIP1L, FTO, IRX3, ENSG00000245694, AMFR, AC026461.3,
NUP93, NUP93-DT, POLR2C, ENSG00000288753, KIFC3, LOC388282, USB1, ZNF319, CFAP263, NDRG4, SETD6, ENSG00000289004, GOT2, ENSG00000245768, ENSG00000260851, TK2, CKLF, CKLF-CMTM1, CIAO2B, CES2, CBFB, PHAF1, TRADD, NOL3, E2F4,
FHOD1, PLEKHG4, TPPP3, ATP6V0D1, ATP6V0D1-DT, RIPOR1, CTCF, LOC100505942, ENKD1, C16orf86, EDC4, PSKH1, LCAT, DPEP2, DUS2, DDX28, NFATC3, SLC7A6, SMPD3, AC099521.3, AC126773.6, CDH3, CDH3-AS1, TANGO6, UTP4,
CHTF8, DERPC, TERF2, NQO1-AS1, NOB1, EXOSC6, AARS1, DDX19B, DDX19A, DDX19A-DT, ST3GAL2, FCSK, VAC14, ZNF23, ENSG00000247324, TAT-AS1, PHLPP2, AC009097.4, IST1, PSMD7, PSMD7-DT, RFWD3, TMPOP2, WDR59, ZFP1,
BCAR1, GABARAPL2, KARS1, ENSG00000166848, ENSG00000287194, ENSG00000278862, WWOX, DYNLRB2, ENSG00000259867, CMC2, CENPN, ENSG00000286221, ATMIN, ENSG00000260213, C16orf46-AS1, GAN, ENSG00000289067, CMIP, MPHOSPH6, ENSG00000261029, USP10, CIBAR2, GSE1, GINS2, COX4I1,
EMC8, C16orf95, C16orf95-DT, FBXO31, MAP1LC3B, ZCCHC14, ZCCHC14-DT, AC126696.1, ENSG00000260443, BANP, ZFPM1, SNAI3, GALNS, TRAPPC2L, ACSF3, CDH15, SLC22A31, ANKRD11, CDK10, LINC02166, SPATA2L, TCF25, ENSG00000198211, MC1R, CENPBD1P,
AFG3L1P, DBNDD1, DRC4, GEMIN4, DBIL5P, YWHAE, CRK, INPP5K, PITPNA-AS1, RPA1, SMYD4, OVCA2, AC090617.10, CLUH, AC005696.1, ASPA, TRPV3, EMC6, TAX1BP3, NCBP3, AC087292.1, UBE2G1, MYBBP1A, ENSG00000261863, MINK1,
ZNF232, ZNF232-AS1, SMIM48, AC004706.1, MIR4520-1, MIR4520-2, BACC1, SLC16A13, ASGR2, ACADVL, SLC2A4, EIF5A, GPS2, KCTD11, ZBTB4, ENSG00000181222, SENP3, CYB5D1, NAA38, TMEM107, ENSG00000266824, AURKB, SLC25A35, KRABD2, AC135178.4,
RPL26, ENSG00000263809, ENSG00000288750, NDEL1, MYH10, SCO1, ADPRM, ZNF18, ENSG00000289910, HS3ST3B1, ENSG00000230647, TEKT3, TTC19, ZSWIM7, AC002553.1, ZNF624, AC098850.2, PLD6, MED9, RASD1, PEMT, AC020558.1, SREBF1, DRG2, AC087164.1,
SHMT1, MAPK7, ULK2, AC015726.2, SPECC1, SPECC1-DT, TMEM11, TMEM11-DT, LYRM9, ENSG00000266202, POLDIP2, VMA12, ENSG00000258924, BLTP2, SUPT6H, SDF2, TLCD1, AC010761.6, NUFIP2, AC104564.4, NSRP1, AC104984.2, hsa-mir-423, MIR423, MIR3184,
GOSR1, TEFM, NF1, MIR4733HG, MIR4733, RAB11FIP4, UTP6, RHOT1, LNCMB1, PSMD11, MYO1D, MYO1D-DT, RFFL, SLFN12, ENSG00000275688, CCL15, LOC105371749, GGNBP2, AATF, ACACA, TADA2A, SYNRG, AC243585.2, SOCS7, PCGF2,
PSMB3, LASP1NB, ERBB2, PGAP3, MIEN1, GRB7, IKZF3, GSDMB, ORMDL3, LRRC3C, AC090844.2, MSL1, CASC3, RAPGEFL1, CCR7, KRT23, KRT15, JUP, P3H4, FKBP10, ACLY, CNP, RAB5C, ENSG00000267261, ENSG00000267658,
GHDC, NAGLU, ENSG00000266929, HSD17B1-AS1, MLX, PSMC3IP, AC067852.5, TUBG1, RETREG3, AC100793.2, VPS25, PSME3, VAT1, ENSG00000267340, ETV4, LSM12, HDAC5, HROB, RNU6-453P, SLC25A39, FZD2, EFTUD2, DNAAF19, KIF18B, ENSG00000267334,
HEXIM1, AC142472.1, HEXIM2, ENSG00000224505, WNT3, GOSR2, ENSG00000261886, ENSG00000262633, ENSG00000262879, OSBPL7, SP2, ENSG00000264920, CBX1, TTLL6, CALCOCO2, PHOSPHO1, FLJ40194, AC006487.2, NXPH3, SPOP, SLC35B1, AC015795.1, AC027801.1, DLX3, AC009720.1,
MRPL27, EME1, ENSG00000253102, RSAD1, SPATA20, ANKRD40, LUC7L3, AC005920.4, AC005920.1, AC005920.3, NME2, MBTD1, UTP18, TOM1L1, HLF, AKAP1, AKAP1-DT, MSI2, ENSG00000286732, AC015845.2, ENSG00000264914, SRSF1, ENSG00000266086, ENSG00000279069, MKS1,
LPO, LOC105371841, TSPOAP1-AS1, ENSG00000290039, TRIM37, LOC124904039, CLTC, AC091271.1, VMP1, PTRH2, RNU6-450P, RNFT1, RNFT1-DT, LOC100996660, AC025048.7, AC025048.1, ENSG00000213228, APPBP2, ENSG00000259349, TBX2, AC005746.2, ENSG00000267280, BRIP1, MARCHF10, MARCHF10-DT,
AC005828.3, AC005828.4, CYB561, ACE, ENSG00000264813, TACO1, CCDC47, DDX42, PRR29, ERN1, ENSG00000289957, DDX5, CEP95, ARHGAP27P1-BPTFP1-KPNA2P3, MIR6080, LRRC37A3, AMZ2P1, RGS9, ENSG00000264630, PSMD12, ENSG00000237854, LOC124904048, ENSG00000291214, AMZ2, AC005332.4,
ENSG00000290793, AC005332.1, KCNJ2, KCNJ2-AS1, ENSG00000266501, COG1, VCF1, MTNAP1, CPSF4L, GPRC5C, RAB37, USH1G, OTOP2, CDR2L, MRPL58, ATP5PD, KCTD2, SLC16A5, ARMC7, SUMO2, NUP85, MRPS7, GGA3, MIF4GD, MIF4GD-DT,
CASKIN2, TSEN54, LLGL2, SMIM5, RECQL5, SAP30BP, UNK, MIR4738, UNC13D, WBP2, TRIM47, TRIM65, AC087289.2, MRPL38, FBF1, ACOX1, TEN1, TEN1-CDK3, FOXJ1, RNF157-AS1, AANAT, UBE2O, RHBDF2, LOC105274304, SEC14L1,
SNHG20, SCARNA16, MIR6516, SEPTIN9, TNRC6C, SYNGR2, ENSG00000279886, ENSG00000267676, PGS1, CYTH1, ENGASE, CBX4, LINC01979, TBC1D16, GAA, CHMP6, SLC38A10, BAHCC1, ACTG1, FAAP100, SLC25A10, ARHGDIA, ANAPC11, ALYREF, PCYT2,
MAFG, MILIP, ASPSCR1, LRRC45, CENPX, DUS1L, CCDC57, SLC16A3, MIR6787, CYBC1, AC132938.6, WDR45B, ENSG00000279613, TBCD, QTGAL, USP14, TYMS, ENSG00000176912, YES1, AP000894.4, SMCHD1, CBX3P2, AP001025.1, LINC00667, ENSG00000264575,
AP001496.2, NAPG, ENSG00000263682, MPPE1, AP001269.4, AFG3L2, CEP76, PSMG2, PTPN2, CEP192, ENSG00000266969, SNRPD1, RBBP8, AC090912.1, MIR4741, TTC39C, OSBPL1A, SS18, TRAPPC8, AC009831.1, RNF138, ENSG00000265008, GAREM1, LOC112268208, NOL4,
AC104985.2, ZSCAN30, ZNF271P, AC011815.1, ZNF24, ZNF396, INO80C, ENSG00000267140, ENSG00000289891, RMP24, ENSG00000278986, AC087683.2, EPG5, ATP5F1A, ARK2C, AC090241.3, HDHD2, DYM, LIPG, MYO5B, CXXC1, SMAD4, ENSG00000289868, POLI, ENSG00000277324,
NARS1, ATP8B1-AS1, NEDD4L, AC016229.1, MC4R, VPS4B, SERPINB8, LOC105372165, CYB5A, CTDP1, CTDP1-DT, AC068473.5, SLC66A2, HSBP1L1, RBFA, TXNL4A, AC090360.1, TPGS1, ENSG00000266933, CDC34, BSG, ENSG00000267751, RNF126, AC004156.1, FSTL3

Transcription factor: RFX5 (regulatory factor X5)
